Gene set: HP_OVERHANGING_NASAL_TIP
Species: Homo sapiens
Database: MSigDB 2026.2.Hs, Human Phenotype Ontology
Description: Overhanging nasal tip. Positioning of the nasal tip inferior to the nasal base. [PMID:19152422]
Exact source: HP:0011833

Members (7):
ATN1, MAPKAPK5, TGFB3, PRKACA, SIN3A, COG4, TCF4
